Organism: Homo sapiens
Source: Enrichr library Orphanet Augmented 2021
Set type: genes associated with a disease
Resource: http://www.orphadata.org/

Genes (100):
- ABCA12 (ATP binding cassette subfamily A member 12)
- ADGRF4 (adhesion G protein-coupled receptor F4)
- ALDH3B2 (aldehyde dehydrogenase 3 family member B2)
- ANXA8 (annexin A8)
- ANXA8L1 (annexin A8 like 1)
- ATP5MC1P6 (ATP synthase membrane subunit c locus 1 pseudogene 6)
- CALML3 (calmodulin like 3)
- CALML5 (calmodulin like 5)
- CDH3 (cadherin 3)
- CDSN (corneodesmosin)
- CLCA2 (chloride channel accessory 2)
- COL17A1 (collagen type XVII alpha 1 chain)
- CRCT1 (cysteine rich C-terminal 1)
- CST6 (cystatin E/M)
- DSC3 (desmocollin 3)
- DSG3 (desmoglein 3)
- DUOXA1 (dual oxidase maturation factor 1)
- FAM25A (family with sequence similarity 25 member A)
- FGFBP1 (fibroblast growth factor binding protein 1)
- FOXN1 (forkhead box N1)
- FXYD3 (FXYD domain containing ion transport regulator 3)
- GJB3 (gap junction protein beta 3)
- GJB4 (gap junction protein beta 4)
- GJB5 (gap junction protein beta 5)
- GPR87 (G protein-coupled receptor 87)
- GRHL3 (grainyhead like transcription factor 3)
- GSDMC (gasdermin C)
- IGFL1 (IGF like family member 1)
- IL20RB (interleukin 20 receptor subunit beta)
- ITGB4 (integrin subunit beta 4)
- ITGB6 (integrin subunit beta 6)
- IVL (involucrin)
- KLK10 (kallikrein related peptidase 10)
- KLK5 (kallikrein related peptidase 5)
- KLK7 (kallikrein related peptidase 7)
- KLK8 (kallikrein related peptidase 8)
- KLK9 (kallikrein related peptidase 9)
- KRT13 (keratin 13)
- KRT14 (keratin 14)
- KRT15 (keratin 15)
- KRT16 (keratin 16)
- KRT16P3 (keratin 16 pseudogene 3)
- KRT16P4 (keratin 16 pseudogene 4)
- KRT16P6 (keratin 16 pseudogene 6)
- KRT17 (keratin 17)
- KRT4 (keratin 4)
- KRT5 (keratin 5)
- KRT6A (keratin 6A)
- KRT6B (keratin 6B)
- KRT6C (keratin 6C)
- KRT75 (keratin 75)
- KRT78 (keratin 78)
- KRT9 (keratin 9)
- KRTDAP (keratinocyte differentiation associated protein)
- LAMB3 (laminin subunit beta 3)
- LAMC2 (laminin subunit gamma 2)
- LCE3D (late cornified envelope 3D)
- LCE3E (late cornified envelope 3E)
- LGALS7 (galectin 7)
- LGALS7B (galectin 7B)
- LIPK (lipase family member K)
- LY6D (lymphocyte antigen 6 family member D)
- LYPD3 (LY6/PLAUR domain containing 3)
- NECTIN4 (nectin cell adhesion molecule 4)
- PADI1 (peptidyl arginine deiminase 1)
- PGLYRP3 (peptidoglycan recognition protein 3)
- PGLYRP4 (peptidoglycan recognition protein 4)
- PKP1 (plakophilin 1)
- PKP3 (plakophilin 3)
- PNLIPRP3 (pancreatic lipase related protein 3)
- PRSS22 (serine protease 22)
- RAET1L (retinoic acid early transcript 1L)
- RNASE7 (ribonuclease A family member 7)
- RPTN (repetin)
- S100A14 (S100 calcium binding protein A14)
- S100A2 (S100 calcium binding protein A2)
- S100A7 (S100 calcium binding protein A7)
- SACK1B (scaffolding CK1 anchoring protein B)
- SBSN (suprabasin)
- SCEL (sciellin)
- SDR16C5 (short chain dehydrogenase/reductase family 16C member 5)
- SERPINB13 (serpin family B member 13)
- SERPINB3 (serpin family B member 3)
- SERPINB4 (serpin family B member 4)
- SERPINB5 (serpin family B member 5)
- SERPINB7 (serpin family B member 7)
- SFN (stratifin)
- SPRR1A (small proline rich protein 1A)
- SPRR1B (small proline rich protein 1B)
- SPRR2A (small proline rich protein 2A)
- SPRR2D (small proline rich protein 2D)
- SPRR2E (small proline rich protein 2E)
- SPRR3 (small proline rich protein 3)
- SYT8 (synaptotagmin 8)
- TACSTD2 (tumor associated calcium signal transducer 2)
- TMPRSS11E (transmembrane serine protease 11E)
- TNS4 (tensin 4)
- TP63 (tumor protein p63)
- TRIM29 (tripartite motif containing 29)
- WFDC5 (WAP four-disulfide core domain 5)

Gene list: Pachyonychia congenita ORPHA:2309
